Factor: ZBTB7A (zinc finger and BTB domain containing 7A)
Organism: Homo sapiens
Source: GTRD 20.06 (part 9 of 9)
Method: at least one ChIP-seq meta-cluster of the factor in the promoter, -1000 to +100 bp from the transcription start site

Bound genes, continued:
STRN4, STT3A, STT3A-AS1, STT3B, STUB1, STUB1-DT, STUM, STX10, STX11, STX16, STX16-NPEPL1, STX17, STX18, STX18-AS1, STX18P1, STX1A, STX1B, STX2, STX3, STX4, STX5, STX5-DT, STX6, STX7, STX8,
STXBP1, STXBP2, STXBP3, STXBP4, STXBP5, STXBP5-AS1, STXBP5L, STXBP6, STYK1, STYX, STYXL1, STYXL2, SUB1, SUCLA2, SUCLA2-AS1, SUCLG1, SUCLG2, SUCLG2-DT, SUCO, SUDS3, SUFU, SUGCT, SUGP1, SUGP2, SUGT1,
SUGT1-DT, SUGT1P1, SUGT1P3, SUGT1P4-STRA6LP, SUGT1P4-STRA6LP-CCDC180, SULF1, SULF2, SULT1A1, SULT1A2, SULT1C4, SULT2A1, SULT2B1, SULT4A1, SULT6B1, SUMF2, SUMO1, SUMO2, SUMO2P19, SUMO3, SUN1, SUN2, SUN3, SUOX, SUPT16H, SUPT20H,
SUPT3H, SUPT4H1, SUPT5H, SUPT6H, SUPT7L, SUPV3L1, SURF1, SURF2, SURF4, SURF6, SUSD1, SUSD2, SUSD3, SUSD4, SUSD5, SUSD6, SUV39H2, SUZ12, SV2A, SV2B, SV2C, SVBP, SVEP1, SVIL, SVIL-AS1,
SVIP, SVOP, SVOPL, SWAP70, SWI5, SWSAP1, SWT1, SYAP1, SYBU, SYCE1L, SYCE2, SYCE3, SYCN, SYCP2, SYCP3, SYDE1, SYDE2, SYF2, SYK, SYMPK, SYN1, SYN2, SYN3, SYNC, SYNCRIP,
SYNCRIPP1, SYNDIG1, SYNDIG1L, SYNE1, SYNE2, SYNE3, SYNE3-AS1, SYNE4, SYNGAP1, SYNGR1, SYNGR2, SYNGR3, SYNGR4, SYNJ1, SYNJ2, SYNJ2BP, SYNJ2BP-COX16, SYNM, SYNPO, SYNPO2, SYNPO2L-AS1, SYNPR, SYNRG, SYP, SYPL1,
SYPL2, SYS1, SYS1-DBNDD2, SYT1, SYT10, SYT11, SYT12, SYT13, SYT15, SYT16, SYT17, SYT2, SYT3, SYT4, SYT5, SYT6, SYT7, SYT8, SYT9, SYTL1, SYTL2, SYTL3, SYTL4, SYVN1, SZRD1,
SZT2, TAAR2, TAB1, TAB2, TAC1, TAC3, TACC1, TACC2, TACC3, TACO1, TACR1, TACR1-AS1, TACR2, TACSTD2, TADA1, TADA2A, TADA2B, TADA3, TAF1, TAF10, TAF11, TAF12, TAF13, TAF15, TAF1A,
TAF1A-AS1, TAF1B, TAF1C, TAF1D, TAF2, TAF3, TAF4, TAF4B, TAF5, TAF5L, TAF5LP1, TAF6, TAF6L, TAF7, TAF8, TAF9, TAF9B, TAFA2, TAFA4, TAFA5, TAFAZZIN, TAGAP-AS1, TAGLN, TAGLN2, TAL1,
TALDO1, TAMALIN, TAMM41, TANC1, TANC2, TANGO2, TANGO6, TANK, TAOK1, TAOK2, TAOK3, TAP1, TAP2, TAPBP, TAPBPL, TAPT1, TAPT1-AS1, TARBP1, TARBP2, TARDBP, TARID, TARS1, TARS2, TARS3, TAS1R1,
TAS1R2, TAS2R41, TASOR, TASOR2, TASP1, TAT-AS1, TATDN1, TATDN2, TATDN3, TAX1BP1, TAX1BP1-AS1, TAX1BP3, TBC1D1, TBC1D10A, TBC1D10B, TBC1D10C, TBC1D12, TBC1D13, TBC1D14, TBC1D15, TBC1D16, TBC1D17, TBC1D19, TBC1D2, TBC1D20,
TBC1D22A, TBC1D22B, TBC1D23, TBC1D24, TBC1D25, TBC1D2B, TBC1D30, TBC1D31, TBC1D32, TBC1D3P6, TBC1D4, TBC1D5, TBC1D8, TBC1D8-AS1, TBC1D8B, TBC1D9, TBC1D9B, TBCA, TBCB, TBCC, TBCCD1, TBCD, TBCEL, TBCK, TBK1,
TBKBP1, TBL1X, TBL1XR1, TBL1Y, TBL2, TBL3, TBP, TBPL1, TBX1, TBX10, TBX15, TBX18, TBX2, TBX20, TBX21, TBX3, TBX4, TBX6, TBXA2R, TBXAS1, TBXT, TC2N, TCAF1, TCAIM, TCAM1P,
TCAP, TCEA1, TCEA2, TCEA3, TCEAL3, TCEAL4, TCEAL8, TCEAL9, TCEANC, TCEANC2, TCERG1, TCERG1L, TCF12, TCF15, TCF19, TCF20, TCF25, TCF3, TCF4, TCF7, TCF7L1, TCF7L2, TCFL5, TCHP, TCIRG1,
TCL1A, TCN2, TCOF1, TCP1, TCP10L, TCP11, TCP11L1, TCP11L2, TCTA, TCTN1, TCTN2, TCTN3, TDG, TDH, TDH-AS1, TDP1, TDP2, TDRD1, TDRD10, TDRD12, TDRD3, TDRD5, TDRD6-AS1, TDRD7, TDRD9,
TDRG1, TDRKH, TDRKH-AS1, TDRP, TEAD1, TEAD2, TEAD3, TEAD4, TEC, TECPR1, TECPR2, TECR, TECRL, TEDC1, TEDC2, TEDC2-AS1, TEF, TEFM, TEKT1, TEKT2, TEKT3, TEKT4, TELO2, Telomerase-vert, TEN1,
TEN1-CDK3, TENM3, TENM4, TENT2, TENT4A, TENT4B, TENT5A, TENT5B, TENT5C, TENT5C-DT, TENT5D, TEP1, TEPSIN, TERB1, TERB2, TERC, TERF1, TERF2, TERT, TES, TESC, TESK1, TESK2, TESMIN, TESPA1,
TET1, TET2, TET3, TEX10, TEX101, TEX11, TEX12, TEX14, TEX14BP, TEX19, TEX2, TEX22, TEX26, TEX26-AS1, TEX261, TEX264, TEX29, TEX30, TEX35, TEX36, TEX36-AS1, TEX38, TEX48, TEX52, TEX54,
TEX55, TEX56P, TEX9, TF, TFAM, TFAP2A, TFAP2C, TFAP2E-AS1, TFAP4, TFB1M, TFB2M, TFCP2, TFCP2L1, TFDP1, TFDP2, TFE3, TFEB, TFF3, TFG, TFGP1, TFIP11, TFIP11-DT, TFPI, TFPI2, TFPT,
TFR2, TFRC, TG, TGDS, TGFA, TGFB1, TGFB1I1, TGFB2, TGFB3, TGFBI, TGFBR1, TGFBR2, TGFBR3, TGFBR3L, TGFBRAP1, TGIF1, TGIF2, TGIF2-RAB5IF, TGILR, TGM2, TGM3, TGM4, TGM5, TGOLN2, TGS1,
TH, TH2LCRR, THADA, THAP1, THAP10, THAP11, THAP12, THAP12P3, THAP12P8, THAP2, THAP3, THAP3P1, THAP4, THAP5, THAP6, THAP7, THAP7-AS1, THAP8, THAP9, THAP9-AS1, THBD, THBS1, THBS2, THBS3, THBS3-AS1,
THBS4, THBS4-AS1, THEM4, THEM6, THEMIS2, THG1L, THNSL1, THOC1, THOC2, THOC3, THOC5, THOC6, THOC7, THOP1, THPO, THRA, THRAP3, THRB, THRSP, THSD1, THSD4, THSD4-AS1, THSD7A, THTPA, THUMPD1,
THUMPD2, THUMPD3, THUMPD3-AS1, THY1, THYN1, TIA1, TIAL1, TIAM1, TIAM1-AS1, TIAM2, TICAM1, TICAM2, TICRR, TIE1, TIFA, TIGAR, TIGD1, TIGD2, TIGD3, TIGD4, TIGD5, TIGD6, TIGD7, TIGIT, TILRLS,
TIMCC, TIMELESS, TIMM10, TIMM10B, TIMM13, TIMM17A, TIMM17B, TIMM21, TIMM22, TIMM23B, TIMM29, TIMM44, TIMM50, TIMM8B, TIMM9, TIMMDC1, TIMP1, TIMP2, TIMP3, TINAGL1, TINCR, TINF2, TIPARP, TIPE1, TIPE3,
TIPIN, TIPRL, TIRAP, TJAP1, TJP1, TJP2, TJP3, TK1, TK2, TKFC, TKT, TLCD1, TLCD2, TLCD3A, TLCD3B, TLCD4, TLCD4-RWDD3, TLCD5, TLDC2, TLE1, TLE1-DT, TLE2, TLE3, TLE4, TLE5,
TLE6, TLK1, TLK2, TLK2P1, TLL1, TLL2, TLN1, TLN2, TLNRD1, TLR10, TLR3, TLR4, TLR5, TLX1, TLX1NB, TLX2, TLX3, TM2D1, TM2D2, TM2D3, TM4SF1, TM4SF18-AS1, TM4SF19, TM4SF19-AS1, TM6SF1,
TM6SF2, TM7SF2, TM7SF3, TM9SF1, TM9SF2, TM9SF3, TM9SF4, TMA16, TMA7, TMBIM1, TMBIM4, TMBIM6, TMC1, TMC3, TMC4, TMC5, TMC5-AS1, TMC6, TMC7, TMC8, TMCC1, TMCC1-DT, TMCC2, TMCC3, TMCO1,
TMCO4, TMCO6, TMED1, TMED10, TMED2, TMED3, TMED4, TMED5, TMED7, TMED7-TICAM2, TMED8, TMED9, TMEFF1, TMEFF2, TMEM100, TMEM101, TMEM102, TMEM105, TMEM106A, TMEM106B, TMEM106C, TMEM107, TMEM108, TMEM109, TMEM109-DT,
TMEM11, TMEM11-DT, TMEM115, TMEM116, TMEM117, TMEM120A, TMEM120B, TMEM121, TMEM121B, TMEM123, TMEM123-DT, TMEM125, TMEM126A, TMEM126B, TMEM127, TMEM128, TMEM129, TMEM130, TMEM131, TMEM131L, TMEM132A, TMEM132B, TMEM132D, TMEM132D-AS1, TMEM132E,
TMEM132E-DT, TMEM134, TMEM135, TMEM138, TMEM139, TMEM141, TMEM143, TMEM144, TMEM145, TMEM147, TMEM147-AS1, TMEM14A, TMEM14B, TMEM14B-DT, TMEM14C, TMEM150A, TMEM150B, TMEM150C, TMEM151A, TMEM151B, TMEM154, TMEM158, TMEM160, TMEM161A, TMEM161B,
TMEM161B-DT, TMEM163, TMEM164, TMEM165, TMEM167A, TMEM167B, TMEM167B-DT, TMEM168, TMEM169, TMEM17, TMEM170A, TMEM170B, TMEM171, TMEM175, TMEM176A, TMEM176B, TMEM177, TMEM178A, TMEM178B, TMEM179, TMEM179B, TMEM18, TMEM18-DT, TMEM181, TMEM182,
TMEM183A, TMEM184A, TMEM184B, TMEM184B-AS1, TMEM184C, TMEM185A, TMEM185B, TMEM186, TMEM187, TMEM190, TMEM191A, TMEM191B, TMEM191C, TMEM192, TMEM196, TMEM198, TMEM198B, TMEM200A, TMEM200B, TMEM200C, TMEM201, TMEM203, TMEM204, TMEM205, TMEM208,
TMEM209, TMEM210, TMEM212, TMEM214, TMEM215, TMEM216, TMEM217, TMEM218, TMEM219, TMEM220, TMEM220-AS1, TMEM221, TMEM222, TMEM223, TMEM225B, TMEM229A, TMEM229B, TMEM230, TMEM231, TMEM232, TMEM233, TMEM234, TMEM237, TMEM238, TMEM240,
TMEM242, TMEM243, TMEM245, TMEM248, TMEM25, TMEM250, TMEM253, TMEM254, TMEM255A, TMEM255B, TMEM256, TMEM256P2, TMEM258, TMEM259, TMEM26, TMEM260, TMEM263, TMEM263-DT, TMEM265, TMEM266, TMEM266-AS1, TMEM267, TMEM268, TMEM269, TMEM271,
TMEM272, TMEM273, TMEM275, TMEM277P, TMEM278, TMEM30A-DT, TMEM33, TMEM35B, TMEM37, TMEM38A, TMEM38B, TMEM39A, TMEM39B, TMEM40, TMEM41A, TMEM41B, TMEM42, TMEM43, TMEM44, TMEM45A, TMEM45B, TMEM47, TMEM50A, TMEM50B, TMEM51,
TMEM51-AS1, TMEM51-AS2, TMEM52, TMEM53, TMEM54, TMEM59, TMEM59L, TMEM60, TMEM61, TMEM62, TMEM63A, TMEM63B, TMEM63C, TMEM64, TMEM65, TMEM67, TMEM68, TMEM69, TMEM70, TMEM71, TMEM72-AS1, TMEM74, TMEM74B, TMEM79, TMEM80,
TMEM82, TMEM86A, TMEM86B, TMEM87A, TMEM87B, TMEM8B, TMEM9, TMEM91, TMEM92, TMEM94, TMEM95, TMEM97, TMEM97P1, TMEM98, TMEM9B, TMF1, TMIE, TMIGD3, TMLHE, TMOD1, TMOD2, TMOD3, TMOD4, TMPO, TMPO-AS1,
TMPOP2, TMPPE, TMPRSS11A, TMPRSS11CP, TMPRSS11F, TMPRSS12, TMPRSS13, TMPRSS3, TMPRSS9, TMSB10, TMSB15B, TMSB4X, TMSB4XP4, TMT1A, TMT1B, TMTC1, TMTC2, TMTC3, TMTC4, TMUB1, TMUB2, TMX1, TMX2, TMX2-CTNND1, TMX3,
TMX4, TNC, TNFAIP1, TNFAIP2, TNFAIP3, TNFAIP8, TNFRSF10A, TNFRSF10A-DT, TNFRSF10B, TNFRSF10B-AS1, TNFRSF10C, TNFRSF11A, TNFRSF11B, TNFRSF12A, TNFRSF13B, TNFRSF13C, TNFRSF14, TNFRSF18, TNFRSF19, TNFRSF1A, TNFRSF1B, TNFRSF25, TNFRSF4, TNFRSF6B, TNFRSF8,
TNFRSF9, TNFSF12, TNFSF12-TNFSF13, TNFSF13, TNFSF13B, TNFSF9, TNIK, TNIP1, TNIP2, TNK1, TNK2, TNKS, TNKS2, TNKS2-DT, TNNC2, TNNI3, TNNT1, TNNT2, TNNT3, TNPO1, TNPO2, TNPO3, TNR, TNRC18, TNRC6A,
TNRC6B, TNRC6C, TNRC6C-AS1, TNS1, TNS1-AS1, TNS2, TNS2-AS1, TNS3, TNS4, TNXB, TOB1, TOB1-AS1, TOB2, TOE1, TOGARAM1, TOGARAM2, TOLLIP, TOLLIP-DT, TOM1, TOM1L1, TOM1L2, TOMM20, TOMM20L, TOMM20P2, TOMM20P3,
TOMM22, TOMM34, TOMM40, TOMM40L, TOMM40P4, TOMM5, TOMM6, TOMM7, TOMM70, TONSL, TOP1, TOP1MT, TOP2A, TOP2B, TOP3A, TOP3B, TOP6BL, TOPBP1, TOPORS, TOR1A, TOR1AIP1, TOR1AIP2, TOR1B, TOR2A, TOR3A,
TOR4A, TOX, TOX-DT, TOX2, TOX3, TOX4, TP53, TP53AIP1, TP53BP1, TP53BP2, TP53I11, TP53I13, TP53I3, TP53INP1, TP53INP2, TP53RK, TP53TG1, TP53TG5, TP73, TPBG, TPBGL, TPCN1, TPCN2, TPD52, TPD52L1,
TPD52L2, TPGS1, TPGS2, TPH2, TPI1, TPI1P2, TPK1, TPM1, TPM2, TPM3, TPM3P9, TPM4, TPMT, TPO, TPP1, TPP2, TPPP, TPPP2, TPPP3, TPR, TPRA1, TPRG1, TPRG1L, TPRG1LP1, TPRKB,
TPRN, TPRXL, TPSAB1, TPSD1, TPSG1, TPSP2, TPST1, TPST2, TPT1, TPTE, TPTE2-AS1, TPTE2P7, TPTEP1, TPX2, TRA2A, TRA2B, TRABD, TRABD-AS1, TRABD2B, TRAC, TRADD, TRAF1, TRAF2, TRAF3, TRAF3IP2,
TRAF3IP2-AS1, TRAF3IP3, TRAF4, TRAF5, TRAF6, TRAF7, TRAFD1, TRAIP, TRAJ10, TRAJ11, TRAJ17, TRAJ23, TRAJ7, TRAK1, TRAK2, TRAM1, TRAM1L1, TRAM2, TRAM2-AS1, TRANK1, TRAP1, TRAPPC1, TRAPPC10, TRAPPC11, TRAPPC12,
TRAPPC13, TRAPPC14, TRAPPC2, TRAPPC2B, TRAPPC2L, TRAPPC3, TRAPPC4, TRAPPC5, TRAPPC6A, TRAPPC6B, TRAPPC8, TRAPPC9, TRAV4, TRBD1, TRBJ1-1, TRBJ1-2, TRBJ2-5, TRBJ2-6, TRBJ2-7, TRBV13, TRBV17, TRBV2, TRBV20-1, TRBV21OR9-2, TRBV30,
TRBV4-1, TRBV5-3, TRBV5-5, TRBV5-6, TRBV6-1, TRBV7-7, TRCR1, TRDMT1, TREM1, TREM2, TREML2, TRERF1, TREX1, TREX2, TRG-AS1, TRGJ1, TRGJP2, TRGV1, TRGV10, TRGV2, TRGV3, TRGV4, TRGV5P, TRGV7, TRGV8,
TRHDE, TRIAP1, TRIB1, TRIB2, TRIB3, TRIDDENT, TRIL, TRIM10, TRIM11, TRIM13, TRIM14, TRIM15, TRIM16, TRIM16L, TRIM17, TRIM2, TRIM22, TRIM23, TRIM24, TRIM25, TRIM26, TRIM27, TRIM28, TRIM29, TRIM3,
TRIM31, TRIM32, TRIM33, TRIM35, TRIM36, TRIM37, TRIM39, TRIM4, TRIM41, TRIM44, TRIM45, TRIM46, TRIM47, TRIM5, TRIM50, TRIM52, TRIM54, TRIM55, TRIM56, TRIM58, TRIM59, TRIM59-IFT80, TRIM6, TRIM6-TRIM34, TRIM61,
TRIM62, TRIM64, TRIM65, TRIM66, TRIM67, TRIM68, TRIM69, TRIM7, TRIM71, TRIM74, TRIM8, TRIM9, TRIML2, TRIO, TRIOBP, TRIP10, TRIP11, TRIP12, TRIP13, TRIP4, TRIP6, TRIQK, TRIR, TRIT1, TRMO,
TRMT1, TRMT10A, TRMT10B, TRMT10C, TRMT11, TRMT112, TRMT13, TRMT1L, TRMT2A, TRMT44, TRMT5, TRMT6, TRMT61A, TRMT61B, TRMU, TRNAU1AP, TRNP1, TRNT1, TRO, TROAP, TRPA1, TRPC1, TRPC3, TRPC4, TRPC4AP,
TRPC6, TRPC6P5, TRPC6P9, TRPM1, TRPM2, TRPM3, TRPM4, TRPM6, TRPM7, TRPM8, TRPS1, TRPT1, TRPV2, TRPV3, TRPV4, TRPV5, TRPV6, TRRAP, TRUB1, TRUB2, TSACC, TSC1, TSC2, TSC22D1, TSC22D1-AS1,
TSC22D2, TSC22D3, TSC22D4, TSEN15, TSEN2, TSEN34, TSEN54, TSFM, TSG101, TSGA10, TSGA10IP, TSHR, TSHZ1, TSHZ2, TSHZ3, TSKU, TSKU-AS1, TSLIG1, TSLIG2, TSLIG3B, TSLIG3C, TSLP, TSN, TSNARE1, TSNAX,
TSNAX-DISC1, TSNAX-DT, TSNAXIP1, TSPAN1, TSPAN10, TSPAN11, TSPAN12, TSPAN13, TSPAN14, TSPAN15, TSPAN17, TSPAN18, TSPAN19, TSPAN2, TSPAN3, TSPAN31, TSPAN32, TSPAN33, TSPAN4, TSPAN5, TSPAN6, TSPAN7, TSPAN9, TSPAN9-IT1, TSPEAR,
TSPEAR-AS1, TSPO, TSPO2, TSPOAP1, TSPOAP1-AS1, TSPY15P, TSPY26P, TSPYL1, TSPYL2, TSPYL5, TSR1, TSR2, TSR3, TSSC2, TSSC4, TSSK3, TSSK6, TST, TSTD1, TSTD2, TSTD3, TTBK1, TTBK2, TTC1, TTC12,
TTC12-DT, TTC13, TTC14, TTC14-DT, TTC16, TTC17, TTC19, TTC21A, TTC21B, TTC23, TTC23L, TTC23L-AS1, TTC24, TTC27, TTC28, TTC28-AS1, TTC29, TTC3, TTC31, TTC32, TTC33, TTC34, TTC36-AS1, TTC38, TTC39A,
TTC39B, TTC39C, TTC39C-AS1, TTC39CP1, TTC4, TTC41P, TTC4P1, TTC5, TTC6, TTC7A, TTC7B, TTC8, TTC9, TTC9-DT, TTC9B, TTC9C, TTF2, TTI1, TTI2, TTK, TTL, TTLL1, TTLL10, TTLL10-AS1, TTLL11,
TTLL12, TTLL13, TTLL3, TTLL4, TTLL5, TTLL6, TTLL7, TTLL8, TTLL9, TTPA, TTR, TTTY14, TTTY15, TTYH1, TTYH2, TTYH3, TUB, TUBA1A, TUBA1B, TUBA1C, TUBA3C, TUBA3D, TUBA3E, TUBA3FP, TUBA4A,
TUBA4B, TUBA8, TUBB, TUBB1, TUBB2A, TUBB2B, TUBB3, TUBB4A, TUBB4B, TUBB4BP6, TUBB6, TUBB8, TUBB8B, TUBB8P5, TUBD1, TUBE1, TUBG1, TUBG1P, TUBG2, TUBGCP2, TUBGCP3, TUBGCP4, TUBGCP5, TUBGCP6, TUFM,
TUFMP1, TUFT1, TUG1, TULP1, TULP3, TULP4, TUNAR, TUSC1, TUSC2, TUSC3, TUT1, TUT4, TUT7, TVP23A, TVP23B, TVP23C, TVP23C-CDRT4, TWF1, TWF2, TWF2-DT, TWIST1, TWNK, TWSG1, TWSG1-DT, TXLNA,
TXLNG, TXLNGY, TXN, TXN2, TXNDC11, TXNDC12, TXNDC15, TXNDC16, TXNDC17, TXNDC2, TXNDC5, TXNDC9, TXNIP, TXNL1, TXNL4A, TXNL4B, TXNRD1, TXNRD2, TXNRD3, TYK2, TYMP, TYMS, TYRO3, TYSND1, TYW1,
TYW1B, TYW2, TYW3, TYW5, TZMP1, U2AF1, U2AF1L4, U2AF2, U2SURP, U2SURP-AS1, U47924.1, U47924.2, U62317.1, U62631.1, UACA, UAP1, UAP1L1, UBA1, UBA2, UBA3, UBA5, UBA52, UBA6, UBA6-DT, UBA7,
UBAC1, UBAC2, UBAC2-AS1, UBALD1, UBALD2, UBAP1, UBAP1L, UBAP2, UBAP2L, UBASH3A, UBASH3B, UBB, UBC, UBE2A, UBE2B, UBE2C, UBE2D1, UBE2D2, UBE2D3, UBE2D4, UBE2E1, UBE2E2, UBE2E2-DT, UBE2E3, UBE2F,
UBE2F-SCLY, UBE2G1, UBE2G2, UBE2H, UBE2I, UBE2I-AS1, UBE2J1, UBE2J2, UBE2K, UBE2L3, UBE2L5, UBE2L6, UBE2M, UBE2N, UBE2O, UBE2Q1, UBE2Q2, UBE2Q2P1, UBE2Q2P13, UBE2Q2P6, UBE2Q2P7, UBE2QL1, UBE2R2, UBE2R2-AS1, UBE2S,
UBE2T, UBE2V1, UBE2V1P4, UBE2V2, UBE2W, UBE2Z, UBE3A, UBE3B, UBE3C, UBE3D, UBE4A, UBE4B, UBFD1, UBIAD1, UBL3, UBL4A, UBL5, UBL7, UBL7-DT, UBLCP1, UBN1, UBN2, UBOX5, UBP1, UBQLN1,
UBQLN1-AS1, UBQLN2, UBQLN4, UBR1, UBR2, UBR3, UBR4, UBR5, UBR7, UBTD1, UBTD2, UBTF, UBXN1, UBXN10, UBXN10-AS1, UBXN11, UBXN2A, UBXN2B, UBXN4, UBXN6, UBXN7, UBXN8, UCA1, UCHL1-DT, UCHL3,
UCHL5, UCK1, UCK2, UCKL1, UCN, UCN2, UCP1, UCP2, UEVLD, UFC1, UFD1, UFD1-AS1, UFL1, UFM1, UFSP1, UFSP2, UGCG, UGDH, UGDH-AS1, UGGT1, UGGT2, UGP2, UGT1A7, UGT2B7, UGT3A2,
UGT8, UHMK1, UHRF1, UHRF2, UICLM, UIMC1, ULBP1, ULBP2, ULBP3, ULK1, ULK2, ULK3, ULK4, UMAD1, UMODL1, UMPS, UNC119, UNC119B, UNC13A, UNC13B, UNC13D, UNC45A, UNC45B, UNC50, UNC5A,
UNC5B, UNC5B-AS1, UNC5C, UNC79, UNC80, UNC93B1, UNC93B5, UNC93B6, UNC93B8, UNG, UNK, UNKL, UNKL-AS1, UPB1, UPF1, UPF2, UPF3A, UPF3B, UPK1A, UPK2, UPK3A, UPK3B, UPP1, UPP2, UPRT,
UQCC1, UQCC2, UQCC3, UQCC4, UQCC5, UQCC6, UQCR10, UQCR11, UQCRB, UQCRB-AS1, UQCRC1, UQCRC2, UQCRFS1-DT, UQCRH, UQCRHP1, UQCRQ, URAHP, URB1, URB2, URGCP, URGCP-MRPS24, URI1, URM1, UROD, UROS,
USB1, USE1, USF1, USF1P1, USF2, USF3, USH1C, USH1G, USHBP1, USO1, USP1, USP10, USP11, USP12, USP13, USP14, USP15, USP16, USP18, USP19, USP2, USP2-AS1, USP20, USP21, USP22,
USP24, USP25, USP27X, USP27X-DT, USP28, USP29, USP3, USP3-AS1, USP30, USP31, USP32, USP33, USP34, USP34-DT, USP35, USP36, USP37, USP38, USP38-DT, USP39, USP4, USP40, USP42, USP43, USP44,
USP45, USP46, USP46-DT, USP47, USP48, USP49, USP5, USP50, USP51, USP53, USP54, USP6NL, USP6NL-AS1, USP7, USP7-AS1, USP7P1, USP8, USP9X, USPL1, UST, UTP11, UTP14A, UTP15, UTP18, UTP20,
UTP23, UTP25, UTP3, UTP4, UTP6, UTRN, UTS2B, UTY, UVRAG, UVSSA, UXS1, UXT, VAC14, VAMP1, VAMP2, VAMP3, VAMP4, VAMP5, VAMP7, VAMP8, VANGL1, VANGL2, VAPA, VAPB, VARS1,
VARS2, VASH1, VASH2, VASN, VASP, VAT1, Vault, Vault-3, VAV1, VAV2, VAV3, VAX2, VBP1, VCAN, VCF1, VCF2, VCL, VCP, VCPIP1, VCPKMT, VDAC1, VDAC1P13, VDAC2, VDAC3, VDR,
VEGFA, VEGFB, VEGFC, VENTX, VENTXP1, VEPH1, VEZF1, VEZT, VGF, VGLL2, VGLL3, VGLL4, VHL, VIL1, VILL, VIM, VIM-AS1, VIPAS39, VIPR1, VIPR2, VIRMA, VIRMA-DT, VKORC1, VKORC1L1, VLDLR,
VLDLR-AS1, VMA12, VMA21, VMA22, VMAC, VMP1, VN1R1, VN2R19P, VOPP1, VPREB3, VPS11, VPS13A, VPS13A-AS1, VPS13B, VPS13B-DT, VPS13C, VPS13D, VPS16, VPS18, VPS25, VPS26A, VPS26B, VPS26C, VPS28, VPS29,
VPS33A, VPS33B, VPS33B-DT, VPS35, VPS35L, VPS36, VPS37A, VPS37B, VPS37C, VPS37D, VPS39, VPS45, VPS4A, VPS4B, VPS50, VPS51, VPS52, VPS53, VPS54, VPS72, VPS8, VPS9D1, VPS9D1-AS1, VRK1, VRK2,
VRK3, VRTN, VSIG10, VSIG10L, VSIG2, VSIR, VSNL1, VSTM1, VSTM2A, VSTM2L, VSTM4, VTA1, VTCN1, VTI1A, VTI1B, VTN, VTRNA1-1, VTRNA1-2, VTRNA1-3, VTRNA2-1, VWA1, VWA2, VWA3B, VWA5A, VWA5B1,
VWA5B2, VWA7, VWA8, VWA8-AS1, VWCE, VWDE, VXN, WAC, WAPL, WAPL-DT, WARS1, WARS2, WARS2-AS1, WAS, WASF1, WASF2, WASF3, WASH3P, WASH5P, WASHC2A, WASHC2C, WASHC2FP, WASHC3, WASHC4, WASHC5,
WASL, WASL-DT, WBP1, WBP2, WBP2NL, WBP4, WDCP, WDFY1, WDFY2, WDFY3, WDFY3-AS2, WDFY4, WDHD1, WDPCP, WDR1, WDR11, WDR11-DT, WDR12, WDR13, WDR17, WDR18, WDR19, WDR20, WDR24, WDR25,
WDR26, WDR27, WDR3, WDR31, WDR33, WDR35, WDR35-DT, WDR36, WDR37, WDR38, WDR4, WDR41, WDR43, WDR44, WDR45, WDR45B, WDR46, WDR47, WDR48, WDR5, WDR53, WDR54, WDR55, WDR59, WDR5B,
WDR5B-DT, WDR6, WDR62, WDR64, WDR7, WDR70, WDR70P1, WDR73, WDR74, WDR75, WDR76, WDR77, WDR81, WDR82, WDR83, WDR83OS, WDR86, WDR86-AS1, WDR87, WDR88, WDR89, WDR90, WDR91, WDR93, WDR97,
WDSUB1, WDTC1, WEE1, WEE2-AS1, WEE2P1, WFDC10B, WFDC2, WFDC21P, WFDC3, WFDC8, WFDC9, WFIKKN1, WFS1, WHAMM, WHR1, WHRN, WHSC1L2P, WIF1, WIPF1, WIPF1-AS1, WIPF2, WIPF3, WIPI1, WIPI2, WIZ,
WLS, WNK1, WNK2, WNK3, WNK4, WNT1, WNT10A, WNT10B, WNT11, WNT2, WNT2B, WNT3, WNT3A, WNT4, WNT5A, WNT5A-AS1, WNT5B, WNT6, WNT7A, WNT7B, WNT9A, WNT9B, WRAP53, WRAP73, WRN,
WRNIP1, WSB1, WSB2, WSCD1, WSCD2, WT1, WT1-AS, WTAP, WTAPP1, WTIP, WWC1, WWC2, WWC2-AS1, WWC2-AS2, WWC3, WWOX, WWP1, WWP1-AS1, WWP2, WWTR1, WWTR1-AS1, XAB2, XBP1, XDH, XIAP,
XIST, XK, XKR4, XKR4-AS1, XKR5, XKR6, XKR7, XKR8, XKR9, XNDC1N, XPA, XPC, XPNPEP1, XPNPEP3, XPO1, XPO4, XPO5, XPO6, XPO7, XPOT, XPOTP1, XPR1, XRCC1, XRCC2, XRCC3,
XRCC4, XRCC5, XRCC6, XRN1, XRN2, XRRA1, XTBD1, XXYLT1, XXYLT1-AS1, XYLB, XYLT2, YAE1, YAE1-DT, YAF2, YAP1, YAP1-DT, YAP1P1, YARS1, YARS2, YBEY, YBX1, YBX1P4, YBX1P7, YBX2, YBX3,
YDJC, YEATS2, YES1, YIF1A, YIF1B, YIPF1, YIPF2, YIPF3, YIPF4, YIPF5, YIPF6, YIPF7, YJU2, YJU2B, YKT6, YLPM1, YME1L1, YOD1, YPEL1, YPEL2, YPEL3, YPEL3-DT, YPEL4, YPEL5, YRDC,
YTHDC1, YTHDC2, YTHDF1, YTHDF2, YTHDF3, YWHAB, YWHAE, YWHAEP7, YWHAG, YWHAH, YWHAH-AS1, YWHAQ, YWHAQP5, YWHAZ, YY1, YY1AP1, Y_RNA, Z69720.1, Z82173.1, Z82214.1, Z82244.2, Z93241.1, Z93930.2, Z94721.1, Z95114.4,
Z97653.1, Z98752.1, Z98752.4, Z98884.1, Z99572.1, Z99758.1, Z99774.1, Z99943.1, ZACN, ZAP70, ZAR1, ZAR1L, ZBBX, ZBED1, ZBED11, ZBED3, ZBED3-AS1, ZBED4, ZBED5, ZBED5-AS1, ZBED6, ZBED8, ZBED8L, ZBTB1, ZBTB10,
ZBTB11, ZBTB11-AS1, ZBTB12, ZBTB14, ZBTB16, ZBTB17, ZBTB18, ZBTB2, ZBTB20, ZBTB20-AS1, ZBTB21, ZBTB22, ZBTB24, ZBTB25, ZBTB26, ZBTB3, ZBTB33, ZBTB34, ZBTB35, ZBTB37, ZBTB38, ZBTB39, ZBTB4, ZBTB40, ZBTB41,
ZBTB42, ZBTB43, ZBTB44, ZBTB44-DT, ZBTB45, ZBTB46, ZBTB47, ZBTB48, ZBTB49, ZBTB5, ZBTB6, ZBTB7A, ZBTB7B, ZBTB7C, ZBTB8A, ZBTB8B, ZBTB9, ZC2HC1A, ZC2HC1C, ZC3H10, ZC3H11A, ZC3H12A, ZC3H12C, ZC3H13, ZC3H14,
ZC3H15, ZC3H18, ZC3H3, ZC3H4, ZC3H6, ZC3H7A, ZC3H7B, ZC3H8, ZC3HAV1, ZC3HAV1L, ZC3HC1, ZC4H2, ZCCHC10, ZCCHC12, ZCCHC14, ZCCHC17, ZCCHC18, ZCCHC2, ZCCHC24, ZCCHC4, ZCCHC7, ZCCHC8, ZCCHC9, ZCRB1, ZCWPW1,
ZCWPW2, ZDBF2, ZDHHC1, ZDHHC11, ZDHHC11B, ZDHHC12, ZDHHC13, ZDHHC14, ZDHHC16, ZDHHC17, ZDHHC18, ZDHHC2, ZDHHC20, ZDHHC21, ZDHHC22, ZDHHC23, ZDHHC24, ZDHHC3, ZDHHC4, ZDHHC5, ZDHHC6, ZDHHC7, ZDHHC8, ZDHHC8BP, ZDHHC9,
ZEB1, ZEB1-AS1, ZEB2, ZEB2-AS1, ZER1, ZFAND1, ZFAND2A, ZFAND2A-DT, ZFAND2B, ZFAND3, ZFAND3-DT, ZFAND4, ZFAND5, ZFAND6, ZFAS1, ZFAT, ZFAT-AS1, ZFC3H1, ZFHX2, ZFHX3, ZFHX3-AS1, ZFHX4, ZFHX4-AS1, ZFP1, ZFP14,
ZFP2, ZFP28, ZFP28-DT, ZFP3, ZFP3-DT, ZFP30, ZFP36, ZFP36L1, ZFP36L2, ZFP37, ZFP41, ZFP42, ZFP57, ZFP62, ZFP64, ZFP69, ZFP69B, ZFP82, ZFP90, ZFP91, ZFP91P1, ZFPL1, ZFPM1, ZFPM1-AS1, ZFPM2,
ZFR, ZFR2, ZFTA, ZFTRAF1, ZFX, ZFX-AS1, ZFY, ZFYVE1, ZFYVE16, ZFYVE19, ZFYVE21, ZFYVE26, ZFYVE27, ZFYVE28, ZFYVE9, ZG16B, ZGLP1, ZGPAT, ZGRF1, ZHX1, ZHX1-C8orf76, ZHX2, ZHX3, ZIC1, ZIC2,
ZIC3, ZIC4, ZIC5, ZIK1, ZIM2, ZIM2-AS1, ZKSCAN1, ZKSCAN2, ZKSCAN2-DT, ZKSCAN3, ZKSCAN4, ZKSCAN5, ZKSCAN7, ZKSCAN8, ZMAT1, ZMAT2, ZMAT3, ZMAT5, ZMIZ1, ZMIZ1-AS1, ZMIZ2, ZMPSTE24, ZMYM1, ZMYM2, ZMYM3,
ZMYM4, ZMYM5, ZMYM6, ZMYND10, ZMYND11, ZMYND12, ZMYND15, ZMYND19, ZMYND8, ZNF10, ZNF100, ZNF101, ZNF106, ZNF112, ZNF114, ZNF12, ZNF121, ZNF124, ZNF132, ZNF133, ZNF135, ZNF136, ZNF138, ZNF140, ZNF141,
ZNF142, ZNF143, ZNF143-AS1, ZNF146, ZNF148, ZNF155, ZNF16, ZNF160, ZNF165, ZNF169, ZNF17, ZNF174, ZNF175, ZNF177, ZNF18, ZNF180, ZNF181, ZNF182, ZNF184, ZNF185, ZNF189, ZNF19, ZNF195, ZNF2, ZNF20,
ZNF200, ZNF202, ZNF205, ZNF207, ZNF208, ZNF211, ZNF212, ZNF213, ZNF213-AS1, ZNF214, ZNF215, ZNF217, ZNF219, ZNF22-AS1, ZNF221, ZNF223, ZNF224, ZNF225, ZNF225-AS1, ZNF226, ZNF227, ZNF229, ZNF23, ZNF230, ZNF230-DT,
ZNF232, ZNF232-AS1, ZNF233, ZNF234, ZNF235, ZNF236, ZNF236-DT, ZNF239, ZNF24, ZNF248, ZNF25, ZNF25-DT, ZNF250, ZNF251, ZNF252P, ZNF252P-AS1, ZNF253, ZNF254, ZNF256, ZNF26, ZNF260, ZNF263, ZNF264, ZNF266, ZNF267,
ZNF268, ZNF271P, ZNF273, ZNF274, ZNF276, ZNF277, ZNF28, ZNF280A, ZNF280B, ZNF280C, ZNF280D, ZNF281, ZNF282, ZNF283, ZNF284, ZNF286A, ZNF286B, ZNF287, ZNF292, ZNF295-AS1, ZNF296, ZNF3, ZNF30, ZNF300, ZNF302,
ZNF304, ZNF311, ZNF316, ZNF317, ZNF317P1, ZNF318, ZNF319, ZNF320, ZNF321P, ZNF322, ZNF324, ZNF324B, ZNF326, ZNF329, ZNF331, ZNF333, ZNF334, ZNF335, ZNF337, ZNF337-AS1, ZNF33A, ZNF33B, ZNF34, ZNF341, ZNF341-AS1,
ZNF343, ZNF345, ZNF346, ZNF347, ZNF35, ZNF350, ZNF350-AS1, ZNF354A, ZNF354B, ZNF354C, ZNF358, ZNF362, ZNF365, ZNF367, ZNF37A, ZNF382, ZNF383, ZNF384, ZNF385A, ZNF385B, ZNF385D, ZNF391, ZNF394, ZNF395, ZNF396,
ZNF397, ZNF398, ZNF407, ZNF407-AS1, ZNF408, ZNF41, ZNF410, ZNF414, ZNF415, ZNF416, ZNF417, ZNF418, ZNF419, ZNF420, ZNF423, ZNF425, ZNF426, ZNF426-DT, ZNF428, ZNF429, ZNF43, ZNF431, ZNF432, ZNF433-AS1, ZNF436,
ZNF436-AS1, ZNF438, ZNF439, ZNF44, ZNF440, ZNF441, ZNF442, ZNF443, ZNF444, ZNF445, ZNF446, ZNF45, ZNF451, ZNF460, ZNF460-AS1, ZNF461, ZNF462, ZNF467, ZNF468, ZNF469, ZNF470, ZNF470-DT, ZNF471, ZNF473, ZNF473-AS1,
ZNF473CR, ZNF48, ZNF480, ZNF483, ZNF484, ZNF485, ZNF486, ZNF487, ZNF488, ZNF490, ZNF491, ZNF496, ZNF497, ZNF500, ZNF501, ZNF502, ZNF503, ZNF503-AS1, ZNF503-AS2, ZNF507, ZNF510, ZNF511, ZNF511-PRAP1, ZNF512, ZNF512B,
ZNF513, ZNF514, ZNF516, ZNF516-AS1, ZNF516-DT, ZNF517, ZNF518A, ZNF518B, ZNF519, ZNF521, ZNF524, ZNF525, ZNF526, ZNF527, ZNF528, ZNF528-AS1, ZNF529, ZNF529-AS1, ZNF532, ZNF536, ZNF540, ZNF541, ZNF542P, ZNF543, ZNF544,
ZNF546, ZNF547, ZNF548, ZNF549, ZNF550, ZNF552, ZNF554, ZNF555, ZNF556, ZNF557, ZNF558, ZNF559, ZNF559-ZNF177, ZNF561, ZNF561-AS1, ZNF562, ZNF563, ZNF564, ZNF565, ZNF566, ZNF566-AS1, ZNF567, ZNF568, ZNF569, ZNF56P,
ZNF57, ZNF570, ZNF571, ZNF571-AS1, ZNF572, ZNF573, ZNF574, ZNF575, ZNF576, ZNF577, ZNF579, ZNF580, ZNF581, ZNF582, ZNF582-DT, ZNF583, ZNF584, ZNF585A, ZNF585B, ZNF586, ZNF587, ZNF587B, ZNF589, ZNF592, ZNF593,
ZNF593OS, ZNF594, ZNF594-DT, ZNF595, ZNF596, ZNF597, ZNF598, ZNF599, ZNF600, ZNF605, ZNF606, ZNF606-AS1, ZNF607, ZNF608, ZNF609, ZNF611, ZNF613, ZNF614, ZNF615, ZNF616, ZNF618, ZNF619, ZNF620, ZNF621, ZNF622,
ZNF623, ZNF624, ZNF625, ZNF626, ZNF627, ZNF628, ZNF629, ZNF630, ZNF638, ZNF639, ZNF641, ZNF644, ZNF646, ZNF649, ZNF649-AS1, ZNF652, ZNF652-AS1, ZNF653, ZNF654, ZNF655, ZNF658, ZNF660, ZNF662, ZNF664, ZNF665,
ZNF667, ZNF667-AS1, ZNF668, ZNF669, ZNF670, ZNF670-ZNF695, ZNF671, ZNF672, ZNF674, ZNF674-AS1, ZNF675, ZNF677, ZNF678, ZNF681, ZNF682, ZNF684, ZNF687, ZNF687-AS1, ZNF688, ZNF689, ZNF69, ZNF691, ZNF691-DT, ZNF692, ZNF692-DT,
ZNF695, ZNF696, ZNF697, ZNF699, ZNF7, ZNF70, ZNF700, ZNF701, ZNF702P, ZNF703, ZNF704, ZNF705A, ZNF706, ZNF709, ZNF71, ZNF710, ZNF711, ZNF713, ZNF714, ZNF717, ZNF718, ZNF721, ZNF724, ZNF728, ZNF732,
ZNF736, ZNF74, ZNF740, ZNF746, ZNF747, ZNF747-DT, ZNF749, ZNF750, ZNF75A, ZNF75D, ZNF76, ZNF761, ZNF763, ZNF764, ZNF765, ZNF766, ZNF767P, ZNF768, ZNF77, ZNF770, ZNF771, ZNF772, ZNF773, ZNF774, ZNF775,
ZNF775-AS1, ZNF780A, ZNF780B, ZNF781, ZNF782, ZNF783, ZNF784, ZNF785, ZNF786, ZNF787, ZNF789, ZNF79, ZNF790, ZNF790-AS1, ZNF791, ZNF792, ZNF793, ZNF793-AS1, ZNF799, ZNF8, ZNF8-DT, ZNF8-ERVK3-1, ZNF80, ZNF800, ZNF804A,
ZNF804B, ZNF805, ZNF808, ZNF81, ZNF813, ZNF814, ZNF816, ZNF816-ZNF321P, ZNF818P, ZNF821, ZNF823, ZNF827, ZNF829, ZNF83, ZNF830, ZNF833P, ZNF835, ZNF836, ZNF837, ZNF839, ZNF84, ZNF84-DT, ZNF841, ZNF843, ZNF844,
ZNF845, ZNF85, ZNF850, ZNF850-DT, ZNF852, ZNF853, ZNF860, ZNF862, ZNF865, ZNF875, ZNF878, ZNF879, ZNF880, ZNF888, ZNF890P, ZNF891, ZNF892, ZNF91, ZNF92, ZNF93, ZNFX1, ZNG1A, ZNG1E, ZNHIT1, ZNHIT2,
ZNHIT3, ZNHIT6, ZNNT1, ZNRD2, ZNRF1, ZNRF2, ZNRF3, ZNRF3-AS1, ZP1, ZP3, ZPBP, ZPBP2, ZPLD2P, ZPR1, ZRANB2, ZRANB2-DT, ZRANB3, ZRSR2, ZSCAN1, ZSCAN10, ZSCAN12, ZSCAN16, ZSCAN16-AS1, ZSCAN18, ZSCAN2,
ZSCAN20, ZSCAN21, ZSCAN22, ZSCAN23, ZSCAN25, ZSCAN26, ZSCAN29, ZSCAN30, ZSCAN31, ZSCAN32, ZSCAN5A, ZSCAN5A-AS1, ZSCAN9, ZSWIM1, ZSWIM2, ZSWIM3, ZSWIM4, ZSWIM5, ZSWIM6, ZSWIM7, ZSWIM8, ZSWIM9, ZUP1, ZW10, ZWILCH,
ZWINT, ZXDC, ZYG11A, ZYG11B, ZYX, ZZEF1, ZZZ3
